# GO0055062 phosphate ion homeostasis

Organism: Homo sapiens
Source: miEAA, miRWalk GO mature

microRNAs (2):
hsa-miR-26b-5p, hsa-miR-335-5p
